LINC01953
Homo sapiens, Enrichr library lncHUB lncRNA Co-Expression

Set type: genes whose expression correlates most with the named gene across public RNA-seq samples
Resource: https://amp.pharm.mssm.edu/lnchub/

Genes (100):
ABCC12, AGR3, AKAP5, ANKRD50, AR, ATOSA, BMI1, C17orf58, C5AR2, CAPN9, CCDC125, CCDC126, CERS6, CHD1, CIB3, COG7, COMMD3-BMI1, CRIP1, CRNKL1, CT62, DCAF10, DCPH1, DEGS2, DENND1B, DMRTC2,
DNAJC1, DNAJC12, EPN3, ESR1, EVL, FAM241A, FKBP4, FOXA1, FSIP1, GALNT6, GATA3, GFRA1, GGPS1, GSE1, GTF2H2, GTF2H2C, GYPB, HBD, HBM, HOXC11, HPGDS, IKZF2, IRX5, KCNJ3, KDM4B,
KIF16B, KLF1, LEO1, LMX1B, LYPD4, MAGED2, MALRD1, MAPKAPK2, NAT1, NHERF1, NPY1R, NPY5R, NVL, OR2G2, OR2G3, PBX1, PKIB, PLEKHF2, PRKACB, PSMD12, PTH2, RABEP1, RALGPS2, RRN3, SCGB2A2,
SCYL3, SEC16A, SLC19A2, SLC39A9, SPAG16, SPOPL, SPTLC2, SRP9, SUCO, SYT9, SYTL2, TBC1D9, TC2N, TESPA1, TMEM150C, TMEM254, TPRG1, TSPAN13, UBR7, VAV3, WWP1, ZNF552, ZNF587, ZNF75A, ZNF92
